Organism: Mus musculus
Source: Mouse Genome Informatics, Mammalian Phenotype annotations of single-gene genotypes

Genes whose perturbation gives this phenotype (2):
- Pax9 (paired box 9): Pax9<tm1Rbal>/Pax9<tm1Rbal> PMID:34615475
- Tbx1 (T-box 1): Tbx1<tm1Bld>/Tbx1<+> PMID:12858556; Tbx1<tm1(Fgf8)Vite>/Tbx1<+> PMID:16696966

Phenotype: fourth pharyngeal arch artery hypoplasia
decrease in the number of normal cells in normal arrangement in the fourth pharyngeal arch artery, typically resulting in decreased size
Identifier: MP:0030341
Synonyms: hypoplastic fourth aortic arch artery; hypoplastic fourth branchial arch artery; hypoplastic fourth PAA; hypoplastic fourth pharyngeal arch artery
Parent terms: is a abnormal fourth pharyngeal arch artery morphology; is a pharyngeal arch artery hypoplasia
